Organism: Homo sapiens
Source: miEAA, miRTarBase mature

microRNAs (2):
- hsa-miR-4524b-3p
- hsa-miR-484

microRNA set: GTSE1
